Organism: Drosophila melanogaster
Source: Gene Ontology annotations
Aspect: cellular component
Evidence codes: IBA biological aspect of ancestor; ISS sequence or structural similarity; NAS non-traceable author statement

Genes annotated directly (2):
- CG8728 (uncharacterized protein): part of, NAS PMID:12191769; ISS; IBA
- UQCR-C1 (Ubiquinol-cytochrome c reductase core protein 1): part of, NAS PMID:12191769; ISS; IBA

GO term: mitochondrial processing peptidase complex
A protein complex consisting of a regulatory subunit (alpha-MPP) and a catalytic subunit (beta-MPP) that catalyzes the release of N-terminal targeting peptides from precursor proteins imported into the mitochondrion.
Identifier: GO:0017087
Parent terms: is a mitochondrial protein-containing complex; is a endopeptidase complex; part of mitochondrial matrix
